# mitochondrial pyruvate carrier deficiency

Organism: Caenorhabditis elegans
Source: Alliance of Genome Resources disease annotations
Evidence codes: IEA electronic annotation

A mitochondrial metabolism disease that is characterized by delayed psychomotor development and lactic acidosis with a normal lactate/pyruvate ratio resulting from impaired mitochondrial pyruvate oxidation and has material basis in homozygous mutation in the BRP44L gene on chromosome 6q27.

Associated genes (1):
- mpc-1 (putative mitochondrial pyruvate carrier 1): implicated via orthology, IEA based on MPC1 (Hsa), Mpc1 (Dme)

Identifier: DOID:0080363
Synonyms: MPC1-RELATED CONDITION; MPYCD
Parent terms: is a autosomal recessive disease; is a lactic acidosis; is a mitochondrial metabolism disease; is a Pyruvate Metabolism, Inborn Errors; is a Psychomotor Disorders
